Organism: Homo sapiens
Source: Alliance of Genome Resources disease annotations
Evidence codes: IAGP association of genotype and phenotype

Associated genes (1):
- COQ5 (coenzyme Q5, methyltransferase): implicated, IAGP

Disease: primary coenzyme Q10 deficiency 9
A coenzyme Q10 deficiency disease characterized by onset in the first decade of life of cerebellar ataxia associated with cerebellar atrophy that has material basis in mutation homozygous or compound heterozygous in the COQ5 gene on chromosome 12q24.31.
Identifier: DOID:0112138
Synonyms: COQ10D9
Parent terms: is a coenzyme Q10 deficiency disease; is a autosomal recessive disease
